nucleosome assembly
Canis lupus familiaris, Gene Ontology annotations

The aggregation, arrangement and bonding together of a nucleosome, the beadlike structural units of eukaryotic chromatin composed of histones and DNA.

Identifier: GO:0006334
Synonyms: nucleosome modeling
Parent terms: is a nucleosome organization; is a protein-DNA complex assembly; part of chromatin organization
Aspect: biological process
Evidence codes: IBA biological aspect of ancestor; IEA electronic annotation; ISS sequence or structural similarity

Genes annotated directly (7):
- CHAF1A (chromatin assembly factor 1 subunit A): involved in, IBA; IEA
- A0A8I3PM98: involved in, IEA; IBA
- NAP1L4 (nucleosome assembly protein 1 like 4): involved in, IEA; IBA
- CHAF1B (chromatin assembly factor 1 subunit B): involved in, IBA; IEA
- A0A8I3NWY3: involved in, IEA; IBA
- SPTY2D1 (SPT2 chromatin protein domain containing 1): involved in, IBA; IEA
- SOX9 (SRY-box transcription factor 9): involved in, ISS

Genes annotated directly: involved in, IEA (34):
H1-10, NAP1L1, H1-3, KAT6B, H1-1, NAP1L5, MACROH2A2, H1-8, ATAD2B, H1-6, TSPYL2, HP1BP3, GRWD1, A0A8I3MMK0, LOC119868772, SHPRH, H1-5, ATAD2, SET, A0A8I3NNQ0, TSPYL5, LOC119868780, DNAJC9, A0A8I3Q3X7, KAT6A,
A0A8I3PFA5, A0A8I3PMJ3, H1-0, A0A8I3NVP5, SART3, CHRAC1, H1-2, H1-4, DAXX

Genes annotated directly: involved in, IBA (5):
- A0A8I3NXI1
- A0A8I3PWE4
- H3C4 (H3 clustered histone 4)
- LOC119867697 (histone H4)
- LOC119877881 (histone H3.1)
